Transcription factor: ZNF287 (zinc finger protein 287)
Species: Homo sapiens
Database: ChEA3 tissue library, innate immunity
Content: genes co-expressed with the factor in samples of this tissue

Co-expressed genes (300):
MTERF4, PDE1A, NAP1L4, SMARCE1, GLOD4, BEND5, KIF7, ZMAT4, CAMK4, ZC4H2, APBB1, ZNF286A, PARP2, PGM1, DLL3, AAGAB, PLXNB1, HS3ST5, POLR3A, ZSWIM5, NLGN4Y, BCKDHB, BRD3OS, BCL11B, BBS7,
SEPTIN7, SLC16A14, ALDH5A1, TP53BP1, DDC, GAN, GLDC, FRMD5, NFYB, SLC25A4, HNRNPR, KLHDC2, AP3M2, NELL2, ZNF512, AMER2, PRKAA2, KLHL25, IQCH, ZNF181, DENR, IFT52, NEIL2, ZNF229, USP47,
CEP290, AP2B1, PPP1R9A, RFTN2, GRIA3, MAGI3, TMCC1, PCMTD2, NONO, TSPAN5, TMEM14A, ATAD1, FYN, RP3-348I23.3, FNBP1L, CBY1, BBS1, DHX40, SLC30A9, FBXO45, MRTFB, SKA2, PCDHB2, WNK3, SULT1C4,
NBEA, KIFAP3, ZBED8, KBTBD7, CBX5, CBX1, PRTFDC1, PAM, NEO1, KBTBD6, DDX6, CSRNP3, KIF3A, ZNF334, SNAP25, RP3-403A15.5, FAT3, KLHL7, IFT38, RP11-382A20.3, ADGRB3, ZNF532, JAKMIP1, ROBO1, ANK2,
CLSTN3, TTC5, CHST3, RALGPS1, PPM1B, PGAP1, TENM3, SCN3A, USP22, EID1, CASC3, ST6GAL2, IGSF11, NCBP2, CACNA2D1, SARM1, PLEKHG1, DCX, ASXL3, HNRNPDL, ADGRL2, ERBB4, MAP6, THSD7A, FIGN,
DLG3, PCDHB14, LRIG1, ENOX1, WDR17, GRIA1, ST8SIA2, MAPK10, SGCB, SCN2A, NEK1, MAP2, NFIA, TMEM178B, RFX3, FAXC, CHL1, CLVS2, DCC, KIAA1549L, ABAT, MPDZ, MATR3, PEG10, RORA,
MYEF2, RUFY3, ZNF311, PNMA2, CETN3, TMEM47, GSPT2, TRIM2, LRRC4C, AC007000.10, DACH1, TTC3, EBF2, ADCYAP1R1, PIK3R3, SEPTIN11, MYH10, TMEFF1, PARD3B, ZFHX4, MAGI1, KIF1B, GRIA4, SNCAIP, ADCY1,
CTNND2, RCN2, SCRN1, ZEB1, PABPC5, PNMA1, RAB3C, JAM2, ZNF608, TCAF1, ANKRD26, FZD3, MBOAT2, POU3F4, GPM6B, KIT, ZIC4, LRRN3, KIF5C, DPP10, AASDHPPT, ZIC1, KIAA1549, NTRK2, ATL1,
STOX2, MAP9, MMP16, ELAVL2, LRATD1, PBX1, PCNX4, MEGF10, CXADR, DCLK2, RAB9B, SYT11, SERTAD4, SOX9, PTPRZ1, FHOD3, ZIC3, SLC35F1, POU3F2, PEG3, RUNX1T1, DLG5, ZMYND11, KIAA0408, ROBO2,
CD24, ABI2, MCC, AFDN, CDH2, SEMA6A, PIP4K2B, FSD1, SOX11, DCLK1, RAB39B, CDH13, VGLL3, DISP3, DAB1, MAP1B, MAP4, COL4A5, AKAP6, PCDHB10, RELN, HMGN1, NUDCD2, ZNF354C, PAK3,
PLCH1, GRID2, PTPRD, SOX4, ADGRL3, TJP1, RBFOX2, PCDHGB6, CTPS2, UBE2QL1, CASK, CNTN1, PFN2, DZIP1, TENM2, NEUROG2, CASD1, CRB2, ST8SIA1, ERC2, ARMC3, LDLRAD4, PYGO1, CEP97, RFX4,
EFNB2, LMX1B, DLG2, PCDH10, B3GALNT1, LRRC55, FAM171B, WASF3, NRXN1, CCDC102B, DENND5B, CASTOR3P, ZNF711, IL17RD, KIF5A, NMNAT2, KLF12, DDAH1, NAP1L3, EPHA7, DPYSL3, FLRT3, NDUFA5, PCDHA6, KIF21A
